# UBD

Organism: Homo sapiens
Source: Harmonizome dataset Pathway Commons Protein-Protein Interactions
Set type: interacting protein
Association: protein-protein associations from low-throughput or high-throughput protein-protein interaction data
Measurement: association by data aggregation

ubiquitin D.  (NCBI Entrez Gene Database, 10537)

Genes (731):
COPA, RANBP2, EIF3E, POLD2, STAG2, DPH1, TNFAIP2, EMD, CORO1C, FGF12, NSUN2, CCN1, GTPBP4, EIPR1, FARSA, VCP, EIF5A, NOP2, YWHAZ, PSMC5, RRN3, CCDC28A, STN1, GCN1, GCC1,
EIF1AY, PCLO, NCBP3, RPS13, TRMT10C, SKP2, DNAJC10, FAM120B, PGK1, ACTR2, QARS, THAP11, PAICS, SH3GLB1, DCD, SRGAP2, ERMP1, CLNS1A, EIF3F, HMGB2, CEP72, KBTBD6, RABEPK, MED23, ZNF280D,
TELO2, METTL3, ACTN1, TUBB4B, SART3, AMBRA1, EGLN3, SULT2A1, SEPTIN7, XPOT, RPL27A, CTNNA1, TOMM70, ATXN10, PSMD10, DHX58, USP17L1, TUFM, UBA6, DDX6, PRPF19, CCDC138, CLIP4, SET, ACSL3,
C1orf35, MAPKAPK3, SACK1D, MACROH2A1, EEF1G, HYOU1, ACOT9, EIF2S3, RGP1, DDX39B, PIN4, ACLY, CSNK2A2, EEF2, HSPA8, MDM2, PSAT1, CBX4, EXOSC10, RADX, NPPB, XRCC6, TRIM32, HNRNPF, RHOT2,
DUX3, HNRNPC, RPL12, FANCL, SEPTIN2, GADD45B, BABAM2, SLC25A3, ATP5F1A, MGRN1, HSP90B1, VRK1, P2RY4, PFAS, CCT6A, IFFO1, SNX29, EID3, CALR, ARMCX3, TIGD5, FBL, RPL22, SENP1, MCM3,
MYH10, TBC1D15, PCBP1, IFRD2, WDR74, LRPPRC, C17orf75, DNAJC8, FOS, RAE1, HK2, UQCRC2, KPNA2, NOPCHAP1, EWSR1, MAD2L1, TXLNA, RECQL, VCPIP1, RPN1, AP2B1, GCDH, HNRNPA3, HSP90AB1, SLC25A13,
SNAPC3, RACK1, HLA-B, NCK2, DCAF13, POR, AUP1, DHX38, GSPT1, ZNF14, PDIA6, TAF15, PSMC6, ADRM1, GSN, XPO7, ZNF543, STRN4, KLF3, RPSA, PDIA3, IRAK1, PHGDH, MYO1B, ENO2,
NOP16, AMMECR1L, AP2M1, MSH2, WDR46, PSMC4, SUMO2, PRKDC, HIP1R, PDCD6IP, P4HB, TRIP13, SLC25A5, CHST14, NSUN5, ZYG11B, SARM1, SNAPC5, ZNF709, USP16, HNRNPH1, FUS, ZKSCAN1, USO1, TCP1,
MAEA, DHFR, ATXN2L, STRAP, UPF1, NOL7, FHL2, GFAP, SRPK2, VCY, PIP5K1A, CCT7, ACTB, MED17, PSME1, SLC25A4, SPTAN1, FCHSD2, HAUS3, MEN1, SPACA9, CEMP1, GNL3L, TMA7, DDX17,
STAT1, DLST, KCMF1, ACTBL2, MTCH2, NUP155, PALS1, OTUD6B, CYFIP1, MSH6, SERBP1, QTRT2, H2BC13, NBPF3, HSPD1, AAR2, PSMD1, TLE3, TERF1, KIFBP, SYNCRIP, SLC25A24, CYREN, SCFD2, SLC3A2,
ILF2, PAPSS2, RANBP10, DDX41, ALB, CCT5, PSMD8, PPIB, PELO, NUDT19, SUPT16H, DENND6B, HMGN3, RPS8, HSD17B12, DIAPH1, NCF2, TARS2, IQGAP1, HNRNPK, DDX39A, CCT8, FAR1, FDFT1, SRP19,
RPL23A, COG6, NFKB2, LGALS3BP, FBXL18, GSTP1, EFCAB5, TUBB, PSMD4, DHRS7B, SRSF9, SMC4, IK, ACADM, TRIM28, PSMD11, PRKAR1A, LRRFIP2, HDAC3, VPS35, VARS1, RNF186, CCT4, IFT74, PKP1,
HNRNPD, SLC25A6, NACA, CCNB3, EPRS1, SETDB2, CTNNA2, HYCC2, MCM4, TTLL7, TARDBP, COPG1, DSC1, NUB1, PSMD6, RBMX, RANBP1, NPEPPS, APMAP, MAP2, TUBB4A, ILF3, SPRR4, ENPP2, LMNB2,
MAGED2, NPLOC4, NOL11, SRP68, SEPTIN9, DDOST, MCMBP, CORO1B, CHMP3, SNRNP200, RPS4X, SSX2IP, SKIC2, TPP2, MYO19, CTR9, CPSF3, MMS19, GNB2, SERPINH1, TBKBP1, PPIL3, NAA20, MAGEF1, RPS15A,
EHHADH, ASNSD1, GBE1, UBE2S, PSMC2, ACTL6A, EPB41L4A, RRM2, ARF1, EXOC4, RPL29, PEX6, ALG13, COPS7A, LYPLAL1, NR4A1, MYO1C, VAMP3, DRG1, TERT, RBM14, FBXO3, MYH9, HRAS, KDM4D,
PCNA, ATAD3B, DNASE2B, ANXA1, SERTAD1, PSMD7, RPS20, TPI1, GIGYF2, EIF4G1, RPS7, OSBPL8, AP4B1, ZNF326, TTC21B, TLN1, ALDOC, TXN, IER5, SPANXN4, AAMP, ENO1, IPPK, SLC33A1, MTA2,
SPC24, QTRT1, HSPA1B, MAPKAPK5, FASN, ARID5A, WDR26, COIL, WDTC1, CAND1, JUP, PSMC3, SLAIN2, GALK1, PRPF8, RNF135, NUP107, PES1, MAGED1, TRIM21, IARS1, HNRNPA2B1, DCAF8, YBX1, RHOT1,
ANAPC15, PWWP2B, PSMD2, CLUH, FKBP4, ZCCHC3, UTP15, LGALS1, TARS1, NUDT13, HEATR3, HAUS5, GNAS, KARS1, HSD17B11, DES, UBE3A, EIF3A, BRIX1, FLG2, RUNDC1, ACTR3, VCL, AP1M1, SRSF5,
DDX55, MRPL38, EXOC1, GCAT, HNRNPUL1, FANCI, UBA1, ZNF239, HLA-E, CNOT8, ANAPC7, GLIPR2, TMEM86A, RBBP4, NF2, H2AZ2, DARS2, NONO, RPS2, GPN3, ATP8A2, NXF1, ABCF2, GARIN6, BAG6,
PDK3, FLOT2, KLHL22, HSPA5, HNRNPM, PSMA4, PSMG1, COPB1, H2AX, ASB7, PDAP1, CCDC71, AIPL1, FBXO45, SQOR, ACTN4, HIF1AN, MTHFD1, UPRT, NADSYN1, TMEM252, SRPRA, USP7, SMARCB1, ECPAS,
RPL32, PELP1, STX11, TP53, PSME3, MAGED4, NME7, ACTG1, CCDC22, GLUL, ECD, MTR, NUCLEOLIN, UBE2M, GMPPA, C8orf33, ERAP1, DDX3Y, SQSTM1, CTTN, DDX3X, RNPEP, RUVBL2, TRIM27, TMEM126A,
TFG, TUBA1C, ACADSB, PRKCI, SF3A3, RPS18, PSMB4, TBC1D22B, SRPK1, RAD51AP1, IPO9, HDAC6, ALAD, DSTN, RPL11, DYNC1I1, RPL3, FKBP8, RNF2, PRR15, HARS1, RPS27, TRIM44, PSMA6, KANSL2,
INTS3, KDM1A, RFTN1, FLOT1, SFPQ, CTBP2, FLNA, CSE1L, PABPC1L, MTMR1, PRKCSH, ARMC6, FOXRED2, LARP1B, SLC25A1, ATG14, PRPF6, PPP2R3B, TSG101, POLB, SF3A1, UTP4, RUVBL1, CANT1, TUBA1B,
PRMT5, NUP43, MYL6, AP3M1, ORC5, RAD51C, RPLP0, SND1, FAF2, RPTOR, PCBP4, AURKA, H2AZ1, ELP1, PAAF1, EXOSC2, MAP3K7, EXOC5, DSG1, VIM, DNAJA1, NCDN, CCNG1, RUFY2, TUBGCP4,
MSL3, DDX5, ZNF566, ZNG1A, SMC3, SDHA, PCBP2, KLC2, TBL2, EPB41L2, H1-3, RPS9, SF3B1, DDX18, WDR5, KANK2, RPS5, RPL39L, RPS3A, MYL12A, TGFBR1, DHX9, IPO11, CSNK1E, EEF1A1,
TTF2, FMR1, USP11, DYNC1H1, KPNB1, NUP160, TRIM56, AARS1, GTF2I, RPL30, H1-2, MYL12B, HES4, CS, DEGS1, AATF, YWHAE, RPS15, ERLIN2, PSMD12, BYSL, EFTUD2, SMC2, INTS5, ASB6,
RARS1, BRIP1, DDX20, GPR153, RPS25, PPIA, ASXL1, UBE2Z, ALDH3A2, NBR1, EBNA1BP2, ESYT1, TRIM4, BCS1L, DIAPH3, TOLLIP, NOC2L, NDUFS2, RUFY1, MSN, ATP1A1, AGPAT1, HNRNPU, AGK, RPS28,
HAT1, RBBP7, CDC25B, MDH2, TRIM47, NEFL, DEXI, PSMD13, BBS2, EXOC2, PFDN2, FLNB, UBE2I, EIF3C, DDX1, TPM4, PNP, CCDC93, INTS4, YWHAQ, KIF20A, IGBP1, WDHD1, IFT52, PIAS1,
MOCS3, ELOF1, SPTBN1, PPP2R5C, PGBD5, TPM1, RPS6, PPARG, SPTLC1, FAR2, GTF2H2, OCIAD1, IER2, UBC, FASTKD5, PLEC, EBAG9, PREP, HSP90AA1, DUSP1, CALU, DRAP1, SNAP47, EIF4A1, PABPC4,
GUF1, EIF3CL, ACSL4, MTMR6, ACSL1, SACK1H

Link: http://www.ncbi.nlm.nih.gov/gene/10537
